# carbohydrate derivative binding

Organism: Candida albicans SC5314
Source: Gene Ontology annotations
Aspect: molecular function
Further genes annotated only to more specific terms: 502
Evidence codes: IEA electronic annotation

Binding to a carbohydrate derivative.

Genes annotated directly (3):
- CAALFM_C405400CA (uncharacterized protein): enables, IEA
- GFA1 (glutamine--fructose-6-phosphate transaminase (isomerizing)): enables, IEA
- PGI1 (glucose-6-phosphate isomerase): enables, IEA

Identifier: GO:0097367
Parent terms: is a binding
Child terms with annotated genes: nucleoside binding (5); glycosaminoglycan binding (2); chitin binding (1); ribonucleotide binding (496); fructose-6-phosphate binding (2)
